VDR (vitamin D receptor)
Homo sapiens, ChEA3 tissue library, breast

Content: genes co-expressed with the factor in samples of this tissue

Co-expressed genes (300):
OR8A2P, LONRF2P2, CTC-479C5.6, RP11-137P24.5, AC018717.2, RP11-3L10.3, RP11-408E5.6, RP11-679I18.4, RP11-419L9.1, OR4C1P, CFAP144P2, ATP6V0E1P2, FAM25EP, MBD3L4, RP11-97O12.3, RPSAP57, RP11-405F3.2, RP11-173E2.1, KHDC1P1, HNRNPA1P20, MTND4LP24, ZNF861P, XTBD1P2, TAAR6, OR10C1,
IHH, HDGFL1, FBLL1, A3GALT2, FAM181A, LYZL1, MTCO1P35, OR5AU1, RP11-49K24.5, HNRNPA1P2, OR6D1P, MLNR, HNRNPA1P35, CEACAMP6, FAM90A11, RP11-710E1.1, OR7E66P, PROP1, OR10AD1, HES3, GSX2, OR5P3, PRAMEF8, GSTA10P, RP11-18B16.1,
MAGEB18, RPS3P7, OR7E104P, RBAK-RBAKDN, UGT1A2P, BHLHA9, SLC25A45, AC023908.1, RP4-631H13.5, MBD3L3, CRTC2, UCN3, GDF6, GPX5, OR10R3P, PSMC1P4, INO80B, RP11-941H19.1, SLC32A1, PNMA6A, PITX2, PRSS3P3, ZNHIT1P1, NUTF2P8, OR4C49P,
RPL5P7, RP1-292L20.2, XXBAC-B33L19.15, AE000658.25, SHISA6, OR1N2, OR7E83P, RP11-790I12.6, ZIC3, OR8A3P, ADAM20P3, HNRNPA3P7, OR6C1, CH17-184J24.1, RP11-107G24.3, RP11-812D23.1, AC007394.3, SMPD4P2, TRBV12-3, OR56A3, OR2L5, RP3-465N24.5, CDK7P1, KIF5A, CRIPTOP5,
DUS2, RP11-693J15.3, CTD-2224J9.8, IQCC, RPL12P10, RP11-64K12.1, SYNDIG1, MRGPRE, MTND1P28, U40455.1, HNRNPA1P51, HNRNPA1P4, OR6E1P, RP11-53I6.1, NXF3, OR5M2P, TRIM62, RP11-851M3.1, HHATL, NACAP7, RP11-10G12.2, OR7E41P, RP11-22C11.1, SPATA31A1, RP11-5A11.1,
MIA-RAB4B, RP11-565J7.1, PRAMEF6, RP11-19N8.2, KRT8P43, OR4A1P, LIN9, RP11-158I3.1, RP11-500M8.6, SPCS2P3, PRAMEF22, SLC6A13, C6orf47, TGIF2P1, RBM22P6, OR52M1, IFNA7, CYP11B1, OR8B9P, TPO, MYH7B, GUSBP4, PRAMEF18, FKBP4P6, CTRB1,
CRNN, GIT2, RP11-568J23.1, AP000361.2, ATP2A3, HNRNPLP1, GAPDHP26, IGKV1OR-2, MTND2P14, RP11-411B10.8, AC011406.2, RPSAP14, GNB3, MSANTD2P1, CTB-88F18.2, GPR31, SYNDIG1L, RPRML, TMEM222, AC006483.5, HOXA2, PPP1R14D, CACNG2, RP5-994D16.12, MTND4P5,
IGKV1OR9-2, C8G, RP11-288K12.1, RPSAP2, RP11-89K11.1, TLR12P, RP11-163O19.8, LRFN2, ATXN7L3, SNX6P1, AC004159.1, MUS81, RP11-388K12.3, CACNG7, ADORA3, SPEG, DNM1P31, BNIP3P39, SDR9C7, U82695.5, TUBBP9, ST8SIA3, USP17L13, PRAMEF5, SPATA31A3,
B3GAT2, TMEM178A, SUMO2P14, GUSBP12, ZNF589, RNASE9, GZMH, ACTR3BP4, TUBB8P4, THAP12P9, TUBBP1, TEKT2, FAM32BP, AP000357.4, FAM90A26, ZNF750, SNAP91, EID2B, PPP1R17, SPMIP3, SSTR3, TRBV7-9, NPHS1, HLA-H, PSMD4P1,
GLS2, SNAP23P1, OR7C1, GTPBP1, FTLP1, IGKV3D-31, RPL9P25, STAR, NOXRED1, HOXA9, DCAF12L2, ZXDA, ARK2C, ACTR3BP3, GGTLC2, MTND5P15, TNRC18P3, AKR1C6P, RP11-140L24.3, MTCYBP5, PHEX, RP11-190C22.1, SLC45A4, AC098826.4, SIAH1,
DNM1P30, UBOX5, RPL23AP76, TSLIG2, VN1R96P, KRT32, CDIPT, RP11-403I13.4, UROD, CH507-154B10.3, RP11-163O19.11, MESP2, RP11-22N12.2, GALNT8, PPIAP33, GRK5, NHERF4, TRBV26OR9-2, C1QTNF2, RP1-20N18.10, CTD-2102P23.1, GOT1, AQP6, HIGD1B, RP3-499B10.3,
GAREM2, FGF17, OR4K3, SMIM43, RP11-69H7.2, ARL4AP2, RHOBTB2, RP11-536P16.5, PRAMEF27, USP24P1, RPS15AP40, PPIAP3, KLHL10, RARB, RP11-298C3.2, NUS1P1, POLR2J4, ADAM5, RP11-346I3.2, RP11-289K10.1, GML, SPAG11B, RPL13AP23, RPL23AP26, SLC8A2
